Disease: cone-rod dystrophy 22
Species: Danio rerio
Database: Alliance of Genome Resources disease annotations
Description: A cone-rod dystrophy that is characterized by loss of central vision due to cone photoreceptor degeneration, with onset of symptoms ranging from the first to fifth decades of life and that has material basis in homozygous mutation in the TLCD3B gene on chromosome 16p11.
Identifier: DOID:0081448
Synonyms: CORD22
Parent terms: is a cone-rod dystrophy; is a autosomal recessive disease
Evidence codes: IEA electronic annotation

Associated genes (2):
- tlcd3ba (TLC domain containing 3Ba): implicated via orthology, IEA based on TLCD3B (Hsa), Tlcd3b (Mmu)
- tlcd3bb (TLC domain containing 3Bb): implicated via orthology, IEA based on TLCD3B (Hsa), Tlcd3b (Mmu)
